Membranous nephropathy
Homo sapiens, Enrichr library Rare Diseases AutoRIF ARCHS4 Predictions

Set type: genes associated with a disease
Resource: https://amp.pharm.mssm.edu/geneshot/

Genes (200):
CCR5, GNS, ENG, IFI30, IL1RN, GM2A, XXBAC-BPG116M5.17, DHX58, MVP, KCNQ1, ADPRH, NFKBIE, SLC43A2, ARHGEF10L, LAP3, TNFRSF1B, FURIN, STAB1, ELF4, LILRB2, CREG1, IL10RA, LAPTM5, SLC38A10, LILRB5,
WDR81, CYBA, NAGLU, ANPEP, LHFPL2, CD4, TRAF1, STAT3, VSIG4, GAK, TNFRSF1A, SDF4, CXCL16, PACSIN2, SQOR, PRKCD, CEBPD, SPSB1, C1QB, NFKB2, TYMP, CD68, OGFR, GRN, SELENOP,
SLC2A6, METRNL, TNFAIP2, TPCN1, CH507-9B2.1, SLAMF7, C4A, CSF1R, MAN2B1, EHD4, ARHGEF11, CLCN7, SPHK1, LILRB1, LRP10, MGAT1, NFKB1, HELZ2, PLEKHO2, SIRPA, CTSH, SEC16B, MMP9, TNIP1, AMPD3,
CMKLR1, PLXND1, IL13RA1, PLAUR, ANXA11, PNPLA6, CFB, CAPG, ACP2, RASSF4, PIK3R5, SLC15A3, TBC1D2B, GAA, ELL, CTDSP1, TMBIM1, H6PD, SRC, HEXB, FCGRT, EPHX1, BCL3, C2, NUCB1,
OSCAR, RAB5C, GNAI2, VASP, PTPN1, ZC3H12A, EHD1, TGOLN2, CEBPB, CTSZ, PARP12, IER3, TRIM25, PARP10, TRIP10, CTSD, GPR84, ACP5, NINJ1, SIGLEC1, HLA-DRB1, ISY1-RAB43, GRAMD1A, TMEM127, CD14,
CTSB, RAB20, HLA-A, FOSL2, TEP1, FTL, DNM2, RAPGEF1, TAP1, SLCO2B1, MYO9B, RNASE1, IFNGR2, ABCD1, PIK3AP1, LGALS9, CYP27A1, ARHGAP31, MAPKAPK2, RIPK1, CCRL2, TNFRSF14, ARHGEF2, TOM1, UNC93B1,
FOLR2, PIM3, MSC, CD163, TICAM1, ZDHHC5, HCK, NPL, C1QA, ARAP1, ADORA2A, ACSL1, RELB, MMP19, TPP1, STAT6, C1QC, KHNYN, DRAM1, C1S, NR1I2, TCIRG1, EMILIN2, SOCS3, PILRA,
CD40, EHBP1L1, RAB7B, NR1H3, ICAM1, TNS3, PML, CTSA, MOB3C, RXRA, LGMN, TLN1, GRINA, LILRB4, RNF19B, CD274, PFKFB3, PSAP, CHMP4B, IRF5, LAMP1, FLVCR2, SBNO2, PLEKHM2, NPC2
